# TNFSF8

Organism: Mus musculus
Source: Institute of Bioinformatics, Enrichment Map gene sets
Note: members projected from human orthologs

Genes (11):
- Mapk1 (mitogen-activated protein kinase 1)
- Rela (Rela proto-oncogene, NFKB subunit)
- Relb (Relb proto-oncogene, NFKB subunit)
- Nfkb1 (nuclear factor of kappa light polypeptide gene enhancer in B cells 1, p105)
- Tnfrsf8 (tumor necrosis factor receptor superfamily, member 8)
- Bcl3 (B cell leukemia/lymphoma 3)
- Traf3 (TNF receptor-associated factor 3)
- Traf1 (TNF receptor-associated factor 1)
- Rel (Rel proto-oncogene, NFKB subunit)
- Nfkb2 (nuclear factor of kappa light polypeptide gene enhancer in B cells 2, p49/p100)
- Akt1 (Akt serine/threonine kinase 1)
